chr17 72060077 72069651
Rattus norvegicus, miEAA, miRBase Cluster precursor

microRNAs (3):
rno-mir-466b-4, rno-mir-466c, rno-mir-466b-3
